GO term: midbrain-hindbrain boundary initiation
Species: Xenopus laevis
Database: Gene Ontology annotations
Description: The regionalization process that gives rise to the midbrain-hindbrain boundary. The midbrain-hindbrain domain of the embryonic brain is comprised of the mesencephalic vesicle and the first rhombencephalic vesicle at early somitogenesis stages. An organizing center at the boundary patterns the midbrain and hindbrain primordia of the neural plate.
Identifier: GO:0021547
Synonyms: MHB biosynthesis; MHB formation; midbrain-hindbrain boundary biosynthesis; midbrain-hindbrain boundary formation
Parent terms: is a regionalization; is a formation of anatomical boundary; part of neural plate anterior/posterior regionalization; part of midbrain-hindbrain boundary development
Aspect: biological process
Evidence codes: IMP mutant phenotype

Genes annotated directly (1):
- mak.L (male germ cell associated kinase L homeolog): acts upstream of or within, IMP PMID:16790480
